Glutathione metabolism(Mus musculus)
Mus musculus (genes given as human orthologs), Harmonizome dataset WikiPathways Pathways

Link: http://www.wikipathways.org/instance/WP164_r71334
Set type: pathway

Genes (13):
ANPEP G6PD GCLC GCLM GGT1 GGT5 GSR GSS GSTA5 GSTM1 GSTM2 IDH1 OPLAH
